Organism: Homo sapiens
Source: Enrichr library Rummagene signatures
Set type: gene sets mined from supplementary tables of open-access papers
Resource: https://rummagene.com/

Labelled down (77):
ATP1B2, BATF3, BMP5, CAB39L, CACNA1H, CALML4, CDHR4, CLEC3B, COL14A1, CRIP1, CSRNP3, DYNLT4, EFHD1, ENDOG, FAM181B, FNDC1, FOXD1, GRID1, GRIN2C, HORMAD2, ITGA10, ITIH1, KCNE4, KIR2DL1, KIR2DL2,
KIR2DL3, KIR2DL4, KIR2DL5A, KIR2DL5B, KIR2DP1, KIR2DS1, KIR2DS2, KIR2DS3, KIR2DS4, KIR2DS5, KIR3DL1, KIR3DL2, KIR3DL3, KIR3DP1, KIR3DS1, KRT222, LHX6, LYVE1, MAMDC2, MARCO, MKRN3, MYH11, NR4A3, OLFM4, P2RY6,
PDIA5, PDLIM3, PITX1, PRG4, RIMBP3, RIMBP3B, RIMBP3C, RYR3, SAMHD1, SCCPDH, SERPINE2, SGMS2, SHOX2, SIM1, SIX2, SLC16A4, SRPX2, SYT15, SYT15B, TAGLN, TBX15, TIMD4, TNNT3, TPO, TPPP,
ULK4, ZIC4

Gene list: PMC5324328-12864 2017 Article 3564.nxml--Down-regulated In Abdomen Vs Gluteus
Study: PMC5324328
